execution phase of apoptosis
Homo sapiens, miEAA, miRPathDB GO Biological process mature

microRNAs (15):
hsa-miR-451a hsa-miR-133b hsa-miR-21-5p hsa-miR-184 hsa-miR-708-5p hsa-miR-34a-5p hsa-let-7a-2-3p hsa-miR-429 hsa-miR-155-5p hsa-miR-200a-3p hsa-miR-625-3p hsa-miR-365a-3p hsa-let-7g-3p hsa-miR-30c-5p hsa-miR-138-5p
